Organism: Homo sapiens
Source: Harmonizome dataset CCLE Cell Line Gene CNV Profiles
Set type: cell line
Association: gene-cell line associations by copy number variation of gene across cell lines
Measurement: copy number variation by microarray

High copy number (1604):
FAM157A SYNDIG1 LOC100289473 SIRPG FKBP1A SDCBP2-AS1 FKBP1A-SDCBP2 SDCBP2 SNPH NSFL1C SIRPB2 SIRPD C20orf202 TMEM74B PSMF1 FAM110A TCF15 SLC52A3 CSNK2A1 SRXN1 ANGPT4 RSPO4 PRIMPOL PRDM9 LOC340107
SDHAP2 MIR570 LOC401177 BASP1-AS1 BASP1 CDH9 CDH18 SCRT2 MTRR MYO10 MIR3942 ANP32AP1 ZNF622 RAD21L1 RETREG1 HLA-DQB1 MIR4458 MIR4458HG LOC729506 SDHAP1 ELMO1 ARHGAP45 SBNO2 POLR2E GPX4
ABCA7 FLJ33581 STK11 CST1 PMCHL1 LRRC14B CCDC127 PLEKHG4B MUC4 OTULINL OTULIN LOC100130744 MIR4637 ANKH KCNH7 MARCHF11 FBXL7 SNORD123 SNHG18 TAS2R1 MIR4636 GUSBP1 ZNF836 DNAH5 ZNF577
ZNF613 FPR3 MUC20 CDH12 SUB1 NPR3 DDT DDTL GSTT2B ZNF841 ZNF614 ZNF616 DROSHA MIR4279 C5orf22 CDH6 MTMR12 SDHA PDCD6 SLC9A3-OT1 AHRR EXOC3-AS1 EXOC3 CCT5 MARCHF6
ANKRD33B ROPN1L DAP MIR4456 CMBL SLC9A3 ZNF350 CST4 GGTLC1 SEMA5A CST2 LOC285692 GPR78 TRMT44 ACOX3 ZFR DPH6 ZNF649 CST3 NXT1 CST11 CST13P CST8 CST9 NAPB
CSTL1 CST9L GZF1 ZNF432 ZNF615 CST5 CDH10 CPZ PDZD2 GOLPH3 SNRPD3 LRRC75B GGT1 TAF1B PDIA6 POM121L10P BCRP3 ATP6V1C2 TOP1P2 CRYBB2 PIWIL3 GUCD1 LHFPL7 LOC100128531 NOL10
CRYBB3 KIAA1671 CEP72 GGT5 POM121L9P FSTL5 MYADML MIR4261 CYS1 KLF11 EHD3 XDH TPPP NLRC4 YIPF4 SLC30A6 TRMT61B KCNF1 PPP1CB SPDYA ODC1 SNORA80B CIMIP5 SLC66A3 FLJ33534
SGSM1 FOSL2 SUSD2 UPB1 ADORA2A ADORA2A-AS1 MIR4765 DNMT3A TSLIG3A SPECC1L RRM2 DPY30 MIR1301 CTNND2 SPAST MIF MIF-AS1 CABIN1 CAPN14 GALNT14 DTNB PMS2P9 GRHL1 NT5C1B RDH14
NT5C1B-RDH14 RNASE2CP RNASE3 PLB1 LOC100505716 LOC100271832 TTC27 MIR4429 LOC100506274 GRASLND CMPK2 RSAD2 RNF144A TRIO PCARE CAPN13 SRD5A2 LINC00309 MSGN1 KCNS3 POMC SLC35F6 CENPA RASGRP3 CYP1B1
CIB4 CIMIP2C KCNK3 ASXL2 CDC42EP3 YWHAQ CPSF3 OTOF ITGB1BP1 IAH1 ATL2 TRIM54 MPV17 SLC30A3 UCN DNAJC5G LINC00299 EIF2B4 GTF3C2-AS1 HPCAL1 CLIP4 SLC2A11 DERL3 CHCHD10 C22orf15
VPREB3 ZNF70 TOGARAM2 PRR30 PREB ABHD1 CGREF1 TCF23 CDKL4 LGALSL MIR4434 AFTPH UGP2 OST4 AGBL5 TMEM214 MAPRE3 VPS54 OSR1 MIR4757 EMILIN1 KHK MDH1 SLC5A6 ATRAID
SILC1 LRPPRC LINC01121 MIR548AD CYP1B1-AS1 LINC00487 LOC100288911 LOC645949 MMP11 LINC00486 SMARCB1 FBXO11 GEN1 RAD51AP2 SMC6 VSNL1 DZANK1 LINC00851 MIR3192 CAD POLR3F RBBP9 SEC23B SMIM26 DTD1
STON1 ADAM17 FOXN2 PPP1R21 RYR2 PREPL PPM1B SLC3A1 MIR4263 WDPCP GTF3C2 SIX3 E2F6 SIX2 ID2 KIF3C DPYSL5 LOC728819 DYNC2LI1 ABCG5 PLEKHH2 CCDC121 BABAM2-AS1 RBKS MRPL33
HNRNPLL GEMIN6 LOC400940 LOC375196 MORN2 DHX57 ARHGEF33 SOS1 SPATA31H1 ZNF512 SELENOI DRC1 LHCGR MSH6 MGME1 OVOL2 SNORD17 SNX5 KAT14 PET117 RGL4 LINC01249 LINC00954 TTC32 LOC388942
MAP4K3 LINC02898 SRBD1 SOX11 GBP1 CALM2 LINC01118 LINC01119 MCFD2 TTC7A SUPT7L GPN1 GBP7 GBP2 SLC4A1AP SIRPA PDYN TMEM17 GPATCH11 STRN FEZ2 HEATR5B VIT CENPO PTRHD1
CEBPZ SULT6B1 CEBPZOS EIF2AK2 DBIL5P2 LOC100132215 OTX1 STK35 TMEM247 DNAJC27 EFR3B KCNG3 ATP6V1E2 CRIPT RHOQ PIGF ADCY3 SNORD92 RAB10 HADHA ABCG8 TGM6 SNORD119 SNRPB HADHB
TGM3 ADGRF3 GUSBP11 NTSR2 MIR4262 GREB1 LINC01433 GTF2A1L PRNP KRTCAP3 FNDC4 NRBP1 ADRA1D GCKR IFT172 LBH SLC4A11 BANF2 STON1-GTF2A1L ITPA MIR558 PRNT PRND SNX17 IGLL1
SLC8A1 YPEL5 APOB LAPTM4A STPG4 LOC728730 CES5AP1 EPCAM MIR559 KCNK12 GBP4 SNORD53 SLC23A2 ZDHHC8BP PRKD3 RASSF2 NDUFAF7 BABAM2 QPCT LINC00570 CAMKMT ROCK2 NCOA1 KLHL29 KIDINS220
CPXM1 C20orf141 PCED1A TMEM239 EBF4 PCNA PCNA-AS1 TMEM230 VPS16 LOC643406 FAM228A LINC00658 PTPRA FLRT3 BFSP1 CRIM1 FSHR LINC00654 PRKCE DNAJC27-AS1 EPAS1 ZNF343 MIR1292 NOP56 SNORD86
SNORD57 SNORA51 SNORD110 SNORD56 IDH3B MSH2 GAREM2 NIPSNAP1 SPEF1 CDC25B CENPB TMC2 ADAM33 GFRA4 SMOX ATRN SOCS5 SIGLEC1 MIR103B2 MIR103A2 AP5S1 DNAAF9 BARHL2 ZNF644 MIR3125
MAVS DDRGK1 LZTS3 TMEM178A FASTKD5 UBOX5-AS1 UBOX5 AVP OXT ZNF513 FTH1P3 PPM1G MRPS26 GNRH2 THUMPD2 HSP90B3P CDC7 PKDCC HRC TRPM4 PPFIA3 HFM1 RMDN2 ATAD2B GDF7
LDAH RHOB MTA3 HAAO TP53I3 FKBP1B OXER1 SF3B6 WDCP MFSD2B TRMT11 UBXN2A ASAP2 NDUFAF5 EHBP1 THOC5 ITSN2 PFN4 FAM161A CCT4 FAM228B MIR5192 B3GNT2 MIR3199-1 MIR3199-2
PITPNB TTC28-AS1 PROKR2 PANK2 LRATD1 LTBP1 DSTN RRBP1 VRK2 GPCPD1 LINC01304 RNF24 ADISSP ERLEC1 CHAC2 HSPA12B POM121L1P GGTLC2 LINC01115 CHGB LRRN4 TRMT6 TMEM18 RFPL1S RFPL1
ALKAL2 ACP1 FERMT1 CRLS1 MCM8 TPTE2P1 BMP2 SHLD1 TRIB2 VPREB1 PRAME LPIN1 LOC100506474 BIRC6 MIR4324 COMMD1 MACROD2-AS1 FAM110C NF2 PCSK2 SH3YL1 ESF1 SLC8A1-AS1 MBOAT2 SEL1L2
FBXW4P1 ZNF133 BTBD3 MIR4789 XBP1 BCL11A MN1 PEX13 PXDN TRIM59 COX7A2L CDS2 TNK2 AMER2 ZNF280A ZNF280B GRIA3 SIGLEC16 TGFBR3 MIR3682 GPR75 PSME4 GPR75-ASB3 ASB3 MIR217
MIR216A EFEMP1 LOC648691 RPS27A ZNRF3-AS1 MTIF2 XPO1 DEMA1 LOC339803 PRORSD1P SANBR EML4 HAO1 FANCL TMX4 CLHC1 SIGLEC11 CPAP CFAP36 PPP4R3B MIR4432 ZNRF3 BMS1P20 CD37 DKKL1
TEAD2 OTOR SNRPB2 KLK5 KLK6 KLK7 HS1BP3 OTOL1 KLK4 ISM1 ISM1-AS1 NAPSA KCNC3 ALLC SPTLC3 RHBDD3 PABPC3 MFSD1 EMID1 RARRES1 LXN GFM1 SNAR-D MIR3919 SNAR-B2
SNAR-B1 IQCJ MYT1L-AS1 C22orf31 JAG1 CCDC85A SNORA70B WDR43 RNASEH1-DT RPS7 COLEC11 ZNF473 HINT3 REL-DT REL PAPOLG PUS10 LINC01122 TPO KPNA4 SCARNA7 C3orf80 IFT80 MIR15B MIR16-2
MYH14 MKKS SMC4 SNAP25 IZUMO2 LAMP5 LOC100129520 BCR ARL14 RTN4 PURPL B3GALNT1 SPTSSB PPM1L KREMEN1 ZNF766 MIR643 ZNF480 PNPT1 MIR216B LCLAT1 SLX4IP SDC1 LSP1P3 AHSA2P
KLK8 KLK9 KLK12 KLK10 KLK11 CTU1 GPR32 KIF16B SNORD88C TMEM277P SNORD88A SNORD88B ACP4 C19orf48P KLK1 MYBPC2 LRRC4B ASPDH JOSD2 SYT3 EMC10 NR1H2 POLD1 GARIN5A SPIB
SNAR-F C19orf81 RNF17 GAS2L1 TOP3B CCDC117 HSCB SIGLEC7 SIGLEC17P CD33 SIGLECL1 DRICH1 MIR3653 SNORD125 AP1B1 RASL10A EWSR1 SLC6A16 CHEK2 KLK3 KLKP1 KLK2 RNASEH1 ADI1 TRAPPC12
TASP1 RAB36 NAPSB ZNF610 IGLL5 IL12A LOC339593 NAALADL2-AS3 MYT1L PELI1 TRA2B MATN3 DGKG IGF2BP2-AS1 TSPYL6 SIGLEC8 ANKEF1 SNAP25-AS1 SLC17A7 GFY PIH1D1 KASH5 ALDH16A1 PTH2 FLT3LG
MTMR6 ASAP1 NMD3 KLK13 KLK14 PNKP MIR4749 USP34 PUM2 ZNF473CR PPP2R1A CLEC11A SHANK1 CYRIA MIR650 LOC253573 SIGLEC9 IGLON5 SCHIP1 IQCJ-SCHIP1 PAK5 ZNF611 ZNF600 ZNF880 ZNF528
ZNF83 NUP58 ZNF137P ZNF701 ETV5 RPL23AP32 NMRAL2P PPM1F CLDND2 C19orf84 VSIG10L ETFB NKG7 LIM2 SIGLEC10 LOC100129083 PTOV1-AS1 MED25 FUZ PTOV1 IGF2BP2 MIR150 SNORD32A SNORD34 SNORD33
RPL13A RPS11 SNORD35A SNORD35B RRAS ARHGAP36 PRR12 PRRG2 MAP3K13 CEACAM18 VRK3 ZNF320 DNAJB11 AHSG FETUB BIRC8 FAM90A27P ZNF534 MIR4751 ATF5 CIMIP6 EML6 ECT2 SPATA16 NCEH1
SENP2 ADM5 MIR5088 AP2A1 ZNF160 SCAF1 MCEE NOSIP IRF3 RAP2C STK26 EHHADH-AS1 TMEM41A EHHADH ENOX2 LIPH SIGLEC6 SIGLEC12 LINC01530 ZNF808 PYDC2 SH2D1A ACTRT1 SMARCA1 APLN
STAG2 OCRL GMNC FRMPD2 CPT1C SERPINI2 CRYGS TBCCD1 ZNF816 VN1R4 VN1R2 UTS2B ZNF845 ZNF677 ZNF765 ZNF525 NUP62 SLITRK3 MIAT MIR548J MIR4797 DLG1-AS1 TMEM212 GHSR ADK
TNFSF10 TBC1D17 AKT1S1 MIR4750 PRMT1 OSTN TSKS ZNF415 ZNF347 FCGRT BCL2L12 FRMD7 OR13H1 KLK15 ZNF175 CCDC50 ZNF578 SLC25A14 RAB33A ZNF280C LINC01126 ZFP36L2 DVL3 ABCF3 SASH3
AP2M1 EIF2B5 HTR3E ABCC5-AS1 HTR3D ABCC5 PARL ZNF702P MAP6D1 IRX2-DT IRX2 XIAP PRR32 DCAF12L1 PLD1 XXYLT1 MELTF-AS1 SENP5 ZBBX PDCD10 EPHB3 LSG1 FAM43A CEP19 PIGX
PAK2 MAGEF1 YPEL1 IRX1 VPS8 ALG3 VWA5B2 MIR1224 CAMK2N2 ECE2 SNORD66 CHRD THPO CLCN2 FAM131A POLR2H SIGLEC5 CRYBA4 TFIP11 SRRD HPS4 PABIR2 TPST2 HS6ST2-AS1 MBNL3
MAPK1 BDH1 PCYT1A LINC00885 TM4SF19 DYNLT2B TM4SF19-DYNLT2B SLC51A IGSF1 ZDHHC19 LRRC77P BCORL1 ELF4 SDF2L1 YDJC MIR301B CCDC116 PPIL2 MIR130B TMEM207 C3orf70 CLDN16 RCN3 GPR119 RBMX2
AIFM1 ZDHHC9 XPNPEP2 CLDN1 KLHL24 FYTTD1 HTR3C ADIPOQ-AS1 THOC2 RPL22L1 EIF5A2 DCAF12L2 RNF168 UBXN7 IL4I1 SNAR-I SMCO1 WDR53 MELTF ATP13A3 ATP13A3-DT GP5 CPN2 LRRC15 LINC00887
ZNF749 ZNF17 VN1R1 TPM3P9 WDR49 MCCC1 HES1 DCUN1D1 NRROS LOC100507391 ATP11B NCBP2AS2 ZNF816-ZNF321P PEX5L ZNF667-AS1 ZNF471 NCBP2 MIR551B PIGZ ATP8A2 LILRP2 FRMPD2B RSPH14 GNAZ IRX4
ZNF761 PSMD2 EIF4G1 ASPHD2 ZNF813 MGC2889 NBAS PLAAT1 ATP13A5 RTL8B RTL8C MIR450A1 MIR450A2 MIR424 MIR503 MIR450B MIR542 MIR503HG CCDC160 GPC4 MIR18B MIR92A2 MIR106A MIR363 MIR20B
MIR19B2 CRYBB1 TFDP3 USP26 PYGB LAMP3 BCHE LINC01020 PHF6 HPRT1 B3GNT5 LRCH3 SERPINI1 ICE1 UTP14A GOLIM4 KLHL6 MIR504 FGF13-AS1 FGF13 FIRRE LINC01192 ZNF321P ZNF304 TRAPPC2B
ZNF547 ZNF543 ZNF548 SLC25A17 ZNF417 THADA MIR922 LINC01018 TARS1 LOC340113 MIR569 ZNF586 ADIPOQ RTP1 ZNF416 ZIK1 ZNF134 ZNF530 KNG1 SNORD2 YEATS2 EIPR1 ZNF550 ZNF773 RTP4
UBE2QL1 ZNF154 ZNF671 ZNF551 ZNF776 LINC01019 ZNF665 MIR4277 NDUFS6 MRPL36 ADAMTS12 CFAP90 FASTKD3 USP13 NCR1 NLRP7 MRPL47 NDUFB5 ACTL6A LINC02145 TTC14 CCDC39 ZNF667 LOC647323 DPPA2P3
LILRB1 LILRB4 IL1RAP MED10 RPL39L ZNF460 DDX1 MASP1 PEG3-AS1 PEG3 MIMT1 ST6GAL1 ZNF75D SMIM10L2B SMIM10 RTL8A PLAC1 LINC00629 ETDB PABIR3 MOSPD1 P3H2 MIR5704 RPL35A PTGER4
UBE2L3 FHL1 MMGT1 SLC9A6 WDR35 SST TMEM44-AS1 TMEM44 RTP2 ZNF835 SMIM17 ZNF419 ZNF28 FKBP1AP1 ZNF582-DT ZNF583 ZNF772 ZNF587B ZNF587 ZNF814 SNTG2 RUBCN MROH2B SLC2A2 SNORA81
SNORA4 SNORA63 MIR1248 TNIK TTC33 MFN1 GNB4 ZNF639 RPL37 LOC100506548 SNORD72 CARD6 PRKAA1 ZNF211 ZSCAN4 ACAP2 FCAR NLRP2 VSTM1 TARM1 LOC442132 MIR125A MIR99B MIRLET7E SPACA6
ZFP28 ATPSCKMT LILRA1 ZSCAN1 ZIM2 RIMOC1 FBXO4 ZNF552 HRG SLC45A2 RXFP3 HMGCS1 CCL28 ASTE1 INTS6L SMIM10L2A CT55 GPC3 NUDT16 FNDC3B LOC339874 NUDT16L2P ADAMTS16 AURKC ZNF805
NEK11 ACKR4 LOC100128398 ZNF418 SNHG33 MCF2L2 ZNF135 UBA5 NPHP3 BCL6 LOC100131635 KCNMB3 LDOC1 NPHP3-AS1 MIR320D2 MAP7D3 ADGRG4 SRD5A1P1 F9 ACAD11 OSCAR NPHP3-ACAD11 MYADM LINC00442 LMLN
ZNF544 ADCY2 PRDM5 ZNF8 SELENOP OPA1-AS1 LOC646862 DNAJC19 ZNF584 FXR1 C7 RFC4 EIF4A2 ZNF549 DPRX EGFEM1P PLCXD3 SLC7A14 MIR944 ZIM3 DUXA FLJ46066 LOC284379 SOX2 ZNF542P
SOX2-OT ZNF470 FGF2 ZNF264 LILRA2 KIR3DX1 MIR517B MIR520G MIR520D MIR516B1 MIR518A2 MIR517C MIR518D MIR522 MIR521-1 MIR518A1 MIR519A1 MIR527 MIR520H MIR516A1 MIR518E ZNF579 FIZ1 OXCT1 DRC9
CCDC152 TRIP13 DNAJC13 LOC648987 LOC153684 NIM1K ANXA2R LOC100132356 ZBTB35 GHR AMACR C1QTNF3 ZNF628 NAT14 SHISA7 UBE2S ISOC2 TMEM267 C5orf34 ZNF449 TOPBP1 HS6ST2 ATP2C1 CDV3 MRPL3
SNORA58 BFSP2 ZNF256 C19orf18 ACP3 ZSCAN22 ZNF606 GDNF PAIP1 SPANXC VGLL1 CDR1 LINC00632 SOX3 MRPS30 ZIC3 NDUFA3 LAIR2 CACNG6 CACNG8 MIR935 SBK2 SBK3 MIR1283-2 MIR516A2
ZNF329 LOC728613 OPA1 GP6 ZMAT3 NRXN1 HAS1 FPR1 MIR519A2 USP29 IL21 CETN4P BBS12 TMEM86B PPP6R1 IL2 BLTP1 ADAD1 ZNF274 DAB2 CLDN11 SMIM43 ANXA5 PP12613 CCNA2
EXOSC9 LOC646719 LPP-AS2 FLJ42393 SLC1A3 BBS7 MIR4754 ZNF497 A1BG-AS1 A1BG MIR1323 MIR498 MIR512-2 MIR512-1 ZNF837 MIR520E MIR519E MIR515-1 MIR515-2 MIR523 MIR525 MIR520C MIR520A MIR521-2 MIR519D
MIR526A1 MIR524 MIR520F MIR517A MIR520B MIR518C MIR518B MIR518F MIR526B MIR1283-1 MIR519C ANKRD18DP C9 GRK3 NUDT6 HNRNPA1P10 TMC4 CNOT3 LENG1 ZNF331 TRPC3 MBOAT7 CPLANE1 TMEM150B ABHD12
MIR516B2 MIR526A2 ZNF524 NUP155 HSPBP1 NIPBL SSC5D RPL28 IL11 KMT5C COX6B2 TMEM238 GARIN5B TMEM190 BRSK1 ZSCAN18 SPTBN1 NLRP12 SEZ6L MIR372 MIR373 MIR371B MIR371A SPANXB1 SDHAP3
BRD9 GPR101 CXorf66 LINC00892 ARHGEF6 BRS3 CD40LG MIR934 HTATSF1 MIR505 TFPT PRPF31 TF CACNG7 PRKCG SKIL SPANXD LPCAT1 NDNF TSEN34 NLRP5 FPR2 FYB1 PRKCI LINC01014
CDC42EP5 LENG9 LENG8 MAGEC2 MIR519B ZSCAN5B ZNF865 SKP2 MIR580 GALP TPRG1-AS2 CCDC106 ZNF581 ZNF580 U2AF2 EGFLAM-AS4 MIR4457 CLPTM1L NADK2 EGFLAM WDR70 TPRG1 UGT3A1 UGT3A2 LILRB5
LMBRD2 LAIR1 ZNF468 SRPRB NNT LILRA4 CT45A6 EPS8L1 C1QTNF3-AMACR RDH13 ZNF444 ANKRD50 SLC6A3 MIR3650 ZNF71 PLCB1 MAGEC3 TNIP3 TNNT1 PTPRH SYT5 TNNI3 DNAAF3 LIFR PI4KAP2
RICTOR GPR160 KCNMB2 SAMD7 LOC100128164 SEC62 LRRIQ4 ZNF784 ATP13A4 ALK RANBP3L LINC00578 LILRA5 HSPA4L PLK4 PLCB4 FGF10 NLRP13 ATP11C MCF2 NLRP4 ZNF787 LILRB2 C3orf36 SLC25A31
NLRP11 RPS9 RAB6B PHC3

Low copy number (627):
CD93, MTRNR2L10, RBFOX2, LINC00656, LINC01432, LINC00261, RDH12, SSTR4, TCHH, FOXA2, PBRM1, APOL5, THBD, POLD4, UBALD2, AANAT, PRPSAP1, SPHK1, GADD45A, FLJ16171, FOXN1, PIGS, RSKR, ALDOC, UNC119,
SPAG5-AS1, SPAG5, SLC13A2, NEAT1, TRAF4, NEK8, TLCD1, SNORD42A, SNORD4B, CDC42EP2, BLTP2, SDF2, PROCA1, RAB34, SNORD42B, SNORD4A, SUPT6H, RPL23A, SLC22A20P, WBP2NL, MIR33A, SEPTIN3, CENPM, SMIM45, SHISA8,
SREBF2, TFDP1, NAGA, SMDT1, PHETA2, OGFRP1, TCF20, RNU12, ATP5MGL, CYB5R3, A4GALT, POLDIP3, SEMA7A, UBL7-DT, UBL7, FAF2, CLTB, GTF2H2C_2, GTF2H2C, LOC100272216, RNF157, GUSBP3, ULK1, VCAN, CHM,
POMZP3, ZDHHC15, LOC284788, UBE2O, GNG12, MIR4723, VMA12, SLC46A1, VTN, SEBOX, MIR612, SARM1, POLDIP2, TNFAIP1, TMEM97, IFT20, KRT18P55, POLA2, MIR144, MIR451A, MIR4732, ERAL1, MIR451B, NPFFR2, CCDC134,
PHF12, DHRS13, FLOT2, TP53I13, GIT1, ABHD15, CORO6, FRMD8, SLC25A45, TIGD3, DPF2, MIR3184, MIR423, SLC6A4, NSRP1, BLMH, GOSR1, NDUFA6, CYP2D6, CYP2D7, PRMT5, RBM23, HAUS4, AJUBA, MIR4707,
C14orf93, CDH24, PSMB5, PSMB11, CEBPE, PPP1R3E, PABPN1, BCL2L2, HOMEZ, BCL2L2-PABPN1, MYH7, MMP14, MIR208A, SLC22A17, MIR208B, SLC7A7, CMTM5, OXA1L, MRPL52, EFS, IL25, MYH6, NGDN, POC1B, DAD1,
ARFGAP3, AP1G2, ZFHX2, THTPA, JPH4, DHRS2, TMIGD1, FAM222B, ACIN1, LRTM2, QRICH2, TNFRSF13C, SDK2, PAPPA, LOC100133091, LOC100130987, CRLF3, MYO18A, PIPOX, CRYBA1, ANKRD13B, ADIPOR2, DHRS4L1, TBC1D29P, CPD,
EFCAB5, NDUFA6-DT, NRL, CPNE6, EMC9, PSME1, FITM1, PSME2, DCAF11, PCK2, SLC7A8, REM2, DHRS4-AS1, PACSIN2, ADAM18, TTLL1, TEFM, DPRXP4, ADAP2, GATAD2A, FCGR2A, HSPA6, MAST2, CEP43, MIR4515,
LOC145845, CSNK1A1P1, MZT2B, TBL1XR1, STK10, MIR548F3, SERHL, SEZ6, MIR4510, ESRRB, RRP7A, NUFIP2, ADCY4, LTB4R2, CIDEB, LTB4R, CARMIL3, RNF31, IPO4, CHMP4A, NEDD8-MDP1, GMPR2, IRF9, REC8, MDP1,
NEDD8, TM9SF1, TSSK4, TINF2, ABHD4, MCAT, BIK, TSPO, MIR4733, RNF135, ATAD5, FCGR3A, C14orf119, MEI1, SH3GL1P2, PPAT, AASDH, PAICS, ARL9, POLR2B, NOA1, SPINK2, LRRC37BP1, NOP9, MIR4523,
RABGGTA, TGM1, LRP10, PABPN1L, TRAPPC2L, TTLL12, PNPLA3, PARVG, EFCAB6-AS1, PKDREJ, GTSE1-DT, CDPF1, TTC38, TRMU, GTSE1, PPARA, SDHAF2, COPRS, UTP6, TMTC1, PSG9, CDIN1, R3HDM4, GRIN3B, TMEM259,
WDR18, MISP, MIR4745, PALM, MEIS2, AZU1, MIR3187, PTBP1, PLPPR3, DHRS1, REST, HOPX, SPMAP2L, RTL6, LINC00229, LINC00207, SSH2, INSC, NUP50-DT, KIAA0930, MIR1249, UPK3A, DHRS4, SAMM50, MIR4762,
WNT7B, MIR4763, LINC00899, PRR34, PRR34-AS1, MIRLET7A3, MIRLET7B, LOC730668, MIR3619, POLRMT, HCN2, FGF22, RNF126, BSG, MIR193A, MIR4725, MIR365B, TRABD2B, LOC285740, PIK3R3, GNG7, PNPLA5, DCT, GLIDR, ELANE,
CFD, PRTN3, MED16, LINC01002, TAOK1, RIBC2, SMC1B, MPPED1, OXGR1, GZMM, CDC34, TPGS1, CIMAP1D, MADCAM1, LINC00359, CDK14, MIR92A1, MIR18A, MIR19A, MIR19B1, MIR20A, MIR17, MIR17HG, SOX21, GPR180,
FCGBP, GPC6-AS2, ZNF582, TGDS, RAP2A, PART1, BTBD1, KISS1R, MIR2681, ARHGEF28, METTL21C, IPO5, MIR548AS, ERCC5, BIVM-ERCC5, TEX30, DNAJC3, MIRLET7BHG, PRSS57, C2CD4C, MIR4724, MBNL2, LINC00379, LINC00410, RABL2B,
GPC5-AS1, DEPDC1B, TUBA3E, PCCA-AS1, ADAMTS3, ARID3A, MIR4306, NFAM1, LINC00898, MIR4705, IGFBP7, MIR3180-4, LRTM3, CERK, LINC00460, GALNS, PHACTR2, GRAMD4, NUP50, RRN3, LINC00433, SLITRK5, MIR4500, MIR622, PARVB,
METTL21EP, SULT4A1, BIVM, POGLUT2, TPP2, FSTL3, ERCC4, MIR365A, MIR193B, BFAR, ELOVL7, TMTC4, FKBP5, LOC285847, FGF14-AS2, LINC00353, MIR484, SLC10A2, LIG4, SIRAL2, CBFA2T3, LYRM7, HINT1, POFUT2, LOC642852,
MYO16-AS1, ARGLU1-DT, SHISAL1, RRP7BP, UGGT2, MIR4500HG, LOC642846, ATXN10, IRS2, SUZ12P1, ZIC2, ZIC5, DZIP1, EFNB2, FKSG29, PLPP2, MIR623, MIR3201, ARGLU1, MRTFB, PLA2G10, RNF113B, RPS6KA5, MPV17L, FGF14-IT1,
MARF1, TM9SF2, ABHD13, ARHGAP8, LOC284933, LINC00559, LINC00443, SPATA21, MIR4718, UBAC2-AS1, SPMAP2, RAB11FIP4, ACR, FBLN1, CELSR1, SRP72, ING1, CACNA2D4, MIR3170, MIR4535, NAXD, SLC15A1, SERHL2, TNFSF13B, SOX1,
IGFBP7-AS1, GPR183, GPR18, PIM3, IL17REL, APOBEC3B, PARN, MAPK8IP2, OMG, EVI2B, EVI2A, ANKRD10, PRECSIT, CEP20, SWINGN, SCUBE1, LINC00552, GAS6-DT, CDC16, UPF3A, RPL23AP82, CARS2, COL4A2-AS1, LINC00673, PHF21B,
TEX29, ZNF804B, TUBGCP3, LINC00343, CDC42SE2, HS6ST3, EFCAB6, UBAC2, PSG4, TUBGCP6, MOV10L1, SCO2, MIER2, SYCE3, KLHDC7B, ARSA, LMF2, MIOX, NCAPH2, ADM2, NTAN1, GRK1, ATP4B, GAS6-AS1, GAS6,
ITGAE, GGACT, TBC1D3C, SPACA7, CHIA, MAPK12, HDAC10, MCF2L-AS1, PANX2, LOC284344, NAALADL2, CHKB-DT, SHANK3, NRSN2, CCL4L2, CCL4L1, STK24, ATP11AUN, TMEM255B, CHAMP1, CPPED1, PCCA, F10, F7, RBCK1,
TRIB3, ITGBL1, GNB1, MAPK11, DEFB125, MLC1, TYMP, DOCK9, TBC1D20, C20orf96, ZCCHC3, DEFB132, DEFB128, DEFB129, SOX12, ABCC6P2, RASA3, PROZ, LAMP1, CUL4A, NADK, ADPRHL1, DEFB126, KSR2, PLXNB2,
BMERB1, APOBEC3A_B, CHKB, CTBP2, PCID2, CHIAP2, GRTP1, FAM153A, DCUN1D2, DENND6B, SHC2, GALNT18, AKAP6, GNG12-AS1, SELENOO, TRABD, CASC15, CRELD2, NF1, DPH6-DT, CCL3L3, CCL3L1, PRR5, ARHGEF7, HPR,
HP, RAB20, SMOC2, DEFB127, ZNF595, SLC9D1, SBF1, TBC1D22A, ZNF718, SLC35E2B, MMP23B, ABCC6, PPP6R2, ABCC1, RNU6-53P, CLDN10-AS1, ATP11A, MMP23A, CLDN10, LINC00333, CTDSPL, DAOA, FGF14, CLYBL, NALCN-AS1,
DAOA-AS1, COL4A1

Gene list: ABC1
